iron import into the mitochondrion (GO:0048250)
Homo sapiens, miEAA, GO Annotations indirect mature

microRNAs (73):
- hsa-miR-4306
- hsa-miR-513c-3p
- hsa-miR-3191-3p
- hsa-miR-6814-5p
- hsa-miR-2392
- hsa-miR-582-3p
- hsa-miR-7151-3p
- hsa-miR-3606-3p
- hsa-miR-552-3p
- hsa-miR-30e-3p
- hsa-miR-3144-5p
- hsa-miR-4704-3p
- hsa-miR-30d-3p
- hsa-miR-4693-5p
- hsa-miR-181c-5p
- hsa-miR-6504-3p
- hsa-miR-6876-5p
- hsa-miR-4652-5p
- hsa-miR-4735-3p
- hsa-miR-7-5p
- hsa-miR-5571-5p
- hsa-miR-636
- hsa-miR-181a-5p
- hsa-miR-4769-5p
- hsa-miR-6747-3p
- hsa-miR-7154-3p
- hsa-miR-181b-5p
- hsa-miR-6505-5p
- hsa-miR-6894-5p
- hsa-miR-26b-5p
- hsa-miR-4443
- hsa-miR-6840-3p
- hsa-miR-30a-3p
- hsa-miR-4676-3p
- hsa-miR-365a-5p
- hsa-miR-4644
- hsa-miR-6515-5p
- hsa-miR-619-5p
- hsa-miR-185-5p
- hsa-miR-17-5p
- hsa-miR-892c-3p
- hsa-miR-655-5p
- hsa-miR-6856-5p
- hsa-miR-6506-5p
- hsa-miR-4279
- hsa-miR-18b-5p
- hsa-miR-4476
- hsa-miR-6778-3p
- hsa-miR-641
- hsa-miR-18a-5p
- hsa-miR-8082
- hsa-miR-766-5p
- hsa-miR-1976
- hsa-miR-513a-3p
- hsa-miR-150-5p
- hsa-miR-181d-5p
- hsa-miR-3617-5p
- hsa-miR-20a-5p
- hsa-miR-452-5p
- hsa-miR-4722-3p
- hsa-miR-377-5p
- hsa-miR-1972
- hsa-miR-765
- hsa-miR-2681-5p
- hsa-miR-154-5p
- hsa-miR-6758-5p
- hsa-miR-4534
- hsa-miR-5089-5p
- hsa-miR-5192
- hsa-miR-6727-3p
- hsa-miR-6810-5p
- hsa-miR-365b-5p
- hsa-miR-4650-5p
